# protein export from nucleus

Organism: Aspergillus nidulans FGSC A4
Source: Gene Ontology annotations
Aspect: biological process
Evidence codes: IBA biological aspect of ancestor; IEA electronic annotation

The directed movement of a protein from the nucleus into the cytoplasm.

Genes annotated directly (4):
- ANIA_06591 (importin-alpha export receptor): involved in, IBA; IEA
- ANIA_01401 (exportin CRM1): involved in, IEA
- ANIA_04862 (GTPase-activating protein RNA1): involved in, IEA
- ANIA_03012 (karyopherin MSN5): involved in, IEA

Genes annotated directly: involved in, IBA (5):
ANIA_06143 ANIA_06915 ANIA_05482 ANIA_01238 ANIA_10754

Identifier: GO:0006611
Synonyms: protein export from cell nucleus; protein export out of nucleus; protein transport from nucleus to cytoplasm; protein-nucleus export
Parent terms: is a intracellular protein transport; is a nuclear export
